Set: cellular response to starvation (GO:0009267)
Species: Drosophila melanogaster
Database: FlyEnrichr library GO Biological Process GeneRIF
Set type: genes linked to the term through PubMed papers that mention both

Genes (12):
- Diap1 (Death-associated inhibitor of apoptosis 1)
- Crz (Corazonin)
- mTor (mechanistic Target of rapamycin)
- HDAC1 (Histone deacetylase 1)
- kibra (kibra)
- Sirt4 (Sirtuin 4)
- Mitf (mitf)
- CrzR (Corazonin receptor)
- aPKC (atypical protein kinase C)
- Atg16 (Autophagy-related 16)
- Wdr24 (WD repeat domain 24)
- MCU (Mitochondrial calcium uniporter)
